RNPS1 (Homo sapiens): relations recorded in curated interaction databases

RNPS1 interacts with AATF (BioGRID) [PMID 31363146]; ABI2 (IntAct/BioGRID) [PMID 32296183]; ACE2 (BioGRID) [PMID 36057605]; ACIN1 (IntAct/DIP/BioGRID) [PMID 22365833, 22388736, 24981860, 26344197, 33961781, 35831314]; ACTR5 (BioGRID) [PMID 33961781]; AGTPBP1 (BioGRID) [PMID 33961781]; AKAP17A (IntAct/BioGRID) [PMID 17353931, 33961781]; AKAP8L (BioGRID) [PMID 35831314]; ALYREF (HPRD) [PMID 12093754]; AMPD2 (BioGRID) [PMID 33961781]; ANLN (BioGRID) [PMID 31586073]; AP1B1 (BioGRID) [PMID 33961781]; AP2A1 (IntAct/BioGRID) [PMID 17353931, 33961781]; AP2A2 (BioGRID) [PMID 33961781]; AP2B1 (IntAct/BioGRID) [PMID 17353931]; APEX1 (BioGRID) [PMID 28986522]; API5 (BioGRID) [PMID 27684187]; APOBEC3F (BioGRID) [PMID 33961781]; AQR (BioGRID) [PMID 33961781]; AR (BioGRID) [PMID 33640491]; ARMC8 (IntAct) [PMID 17353931]; ASPH (BioGRID) [PMID 33961781]; ASXL2 (BioGRID) [PMID 26496610]; BCLAF1 (IntAct) [PMID 17353931]; BICRA (BioGRID) [PMID 33961781].
RNPS1 interacts with BIRC3 (BioGRID) [PMID 30948266]; BMI1 (IntAct/BioGRID) [PMID 24457600, 34316702]; BMP2K (BioGRID) [PMID 33961781]; BRD3 (BioGRID) [PMID 31753913]; BRD9 (BioGRID) [PMID 33961781]; BTBD9 (BioGRID) [PMID 33961781]; BTRC (BioGRID) [PMID 36199071]; BUB3 (IntAct/BioGRID) [PMID 26496610]; C1orf226 (BioGRID) [PMID 33961781]; C1orf35 (IntAct/BioGRID) [PMID 17353931, 33961781]; CACTIN (BioGRID) [PMID 17353931]; CAMKV (IntAct/BioGRID) [PMID 28514442, 32707033, 33961781]; CAND1 (IntAct/BioGRID) [PMID 21145461]; CASC3 (BioGRID) [PMID 33961781]; CCDC9 (BioGRID) [PMID 33961781]; CCNK (IntAct/BioGRID) [PMID 26496610]; CCNL1 (IntAct/BioGRID) [PMID 26496610, 32296183]; CCNL2 (IntAct/BioGRID) [PMID 17353931, 33961781]; CDC40 (BioGRID) [PMID 33961781]; CDK1 (IntAct/BioGRID) [PMID 29128334]; CDK11A (IntAct/BioGRID/HPRD) [PMID 9580558, 32707033]; CDK11B (IntAct/BioGRID) [PMID 17353931]; CDK12 (IntAct/BioGRID) [PMID 26496610]; CENATAC (IntAct/BioGRID) [PMID 26496610]; CEP164 (BioGRID) [PMID 33961781].
RNPS1 interacts with CEP192 (IntAct) [PMID 35709258]; CEP63 (IntAct) [PMID 35709258]; CFAP20 (BioGRID) [PMID 24981860]; CHERP (IntAct/BioGRID) [PMID 22365833]; CHMP4C (BioGRID) [PMID 31586073]; CIT (BioGRID) [PMID 31586073]; CLK2 (IntAct/BioGRID) [PMID 25416956, 28514442, 32296183]; CLK3 (IntAct/BioGRID) [PMID 32296183, 32707033, 33961781]; COP1 (BioGRID) [PMID 37689310]; COPS5 (IntAct/BioGRID) [PMID 21145461]; COQ2 (IntAct/BioGRID) [PMID 29128334]; COX15 (IntAct/BioGRID) [PMID 29128334]; CPSF2 (IntAct/BioGRID) [PMID 17353931, 26496610]; CPSF3 (BioGRID) [PMID 33961781]; CPSF6 (IntAct/BioGRID) [PMID 17353931, 35271311]; CPSF7 (IntAct/BioGRID) [PMID 26496610]; CRNKL1 (BioGRID) [PMID 33961781]; CRTAP (IntAct/BioGRID) [PMID 26496610]; CSNK2A1 (IntAct/BioGRID) [PMID 17353931, 26496610, 33961781]; CSNK2A2 (IntAct/BioGRID) [PMID 17353931, 33961781]; CSNK2B (IntAct/BioGRID) [PMID 17353931]; CSTF3 (IntAct/BioGRID) [PMID 26496610]; CTNNB1 (BioGRID) [PMID 27684187]; CUL1 (IntAct/BioGRID) [PMID 21145461]; CUL2 (IntAct/BioGRID) [PMID 21145461].
RNPS1 interacts with CUL3 (IntAct/BioGRID) [PMID 21145461, 35563538]; CUL7 (BioGRID) [PMID 24711643]; DACH1 (BioGRID) [PMID 33961781]; DAXX (BioGRID) [PMID 33961781]; DDRGK1 (BioGRID) [PMID 32807901]; DDX17 (IntAct/BioGRID) [PMID 26496610]; DDX20 (IntAct/BioGRID) [PMID 17353931]; DDX21 (BioGRID) [PMID 22939629]; DDX23 (IntAct/BioGRID) [PMID 17353931, 34079125]; DDX24 (IntAct) [PMID 17353931]; DDX41 (IntAct/BioGRID) [PMID 17353931, 25920683, 28514442]; DDX46 (BioGRID) [PMID 33961781]; DEK (BioGRID) [PMID 35831314]; DENND2D (IntAct/BioGRID) [PMID 26186194, 28514442]; DHX16 (BioGRID) [PMID 33961781]; DHX38 (IntAct/BioGRID) [PMID 17353931, 33961781]; DHX8 (BioGRID) [PMID 33961781, 34079125]; DLST (IntAct/BioGRID) [PMID 29128334]; DNM1L (IntAct/BioGRID) [PMID 29128334]; DOT1L (BioGRID) [PMID 35850772]; DST (IntAct) [PMID 17353931]; DVL2 (IntAct/BioGRID/HPRD) [PMID 16189514]; E2F1 (BIND) [PMID 12808131]; EBF2 (BioGRID) [PMID 33961781]; EBF3 (BioGRID) [PMID 33961781].
RNPS1 interacts with ECT2 (BioGRID) [PMID 31586073]; EDA (BioGRID) [PMID 26186194]; EFTUD2 (IntAct/BioGRID) [PMID 17353931, 26344197]; EIF4A3 (IntAct/BioGRID) [PMID 22939629, 23084401, 35831314]; ELAVL1 (BioGRID) [PMID 19322201]; ELAVL2 (IntAct/BioGRID) [PMID 28514442]; ELOA2 (IntAct/BioGRID) [PMID 32296183]; EP300 (BioGRID) [PMID 30110629]; EPB41 (BioGRID) [PMID 33961781]; EPB41L1 (BioGRID) [PMID 33961781]; EPB41L2 (IntAct/BioGRID) [PMID 28514442, 33961781]; EPB41L3 (IntAct/BioGRID) [PMID 24366813, 33961781]; EPB41L5 (BioGRID) [PMID 33961781]; EPS15 (BioGRID) [PMID 33961781]; EPS15L1 (BioGRID) [PMID 33961781]; ERH (IntAct) [PMID 17353931]; ESF1 (BioGRID) [PMID 33961781]; ESR2 (BioGRID) [PMID 29509190]; EZH2 (BioGRID) [PMID 36517590]; FAM81B (IntAct/BioGRID) [PMID 32296183]; FAM9A (BioGRID) [PMID 26186194]; FARP1 (BioGRID) [PMID 33961781]; FARP2 (BioGRID) [PMID 33961781]; FGD2 (IntAct) [PMID 17353931]; FIP1L1 (BIND) [PMID 14729963].
RNPS1 interacts with FOXK1 (IntAct/BioGRID) [PMID 26496610, 33961781]; FOXK2 (BioGRID) [PMID 33961781]; GATA4 (BioGRID) [PMID 35182466]; GEMIN2 (IntAct/BioGRID) [PMID 17353931]; GEMIN4 (IntAct/BioGRID) [PMID 17353931]; GEMIN5 (IntAct) [PMID 17353931]; GID8 (IntAct/BioGRID) [PMID 17353931]; GNL3 (BioGRID) [PMID 22939629]; GOLGA6L9 (IntAct/BioGRID) [PMID 32296183]; GPALPP1 (BioGRID) [PMID 33961781]; GPATCH8 (IntAct/BioGRID) [PMID 14729963, 17353931, 26496610, 33961781]; GSPT2 (BioGRID) [PMID 33961781]; GTF3C1 (BioGRID) [PMID 33961781]; GTF3C2 (BioGRID) [PMID 33961781]; GTF3C3 (BioGRID) [PMID 33961781]; GTF3C5 (BioGRID) [PMID 33961781]; H3-3A (BioGRID) [PMID 36089195]; H3-3B (BioGRID) [PMID 36089195]; H4C1 (BioGRID) [PMID 30804502]; H4C11 (BioGRID) [PMID 30804502]; H4C12 (BioGRID) [PMID 30804502]; H4C13 (BioGRID) [PMID 30804502]; H4C14 (BioGRID) [PMID 30804502]; H4C15 (BioGRID) [PMID 30804502]; H4C16 (BioGRID) [PMID 30804502].
RNPS1 interacts with H4C2 (BioGRID) [PMID 30804502]; H4C3 (BioGRID) [PMID 30804502]; H4C4 (BioGRID) [PMID 30804502]; H4C5 (BioGRID) [PMID 30804502]; H4C6 (BioGRID) [PMID 30804502]; H4C8 (BioGRID) [PMID 30804502]; H4C9 (BioGRID) [PMID 30804502]; HDLBP (BioGRID) [PMID 36244648]; HERC2 (BioGRID) [PMID 29511261]; HEXIM1 (BioGRID) [PMID 33961781]; HEXIM2 (IntAct/BioGRID) [PMID 25416956, 32296183]; HMG20A (BioGRID) [PMID 24981860]; HMGB1 (IntAct/BioGRID) [PMID 29721183]; HNRNPC (BioGRID) [PMID 22939629, 33961781]; HNRNPM (BioGRID) [PMID 22939629]; HNRNPU (BioGRID) [PMID 22939629]; HOXD4 (IntAct/BioGRID) [PMID 20211142]; HSD17B10 (IntAct/BioGRID) [PMID 29128334]; HSPA8 (BioGRID) [PMID 22939629]; HTRA2 (IntAct/BioGRID) [PMID 17353931, 31617661]; IK (BioGRID) [PMID 33961781]; ILF3 (BioGRID) [PMID 22939629]; ITSN1 (BioGRID) [PMID 33961781]; ITSN2 (BioGRID) [PMID 33961781]; JAK3 (IntAct/BioGRID) [PMID 25852190].
RNPS1 interacts with JUN (IntAct) [PMID 25609649]; KAT6A (IntAct/BioGRID) [PMID 26496610]; KCTD12 (BioGRID) [PMID 28869606]; KHK (IntAct/BioGRID) [PMID 17353931]; KIF14 (BioGRID) [PMID 31586073]; KIF20A (BioGRID) [PMID 31586073]; KIF23 (IntAct/BioGRID) [PMID 26496610, 31586073]; KLHL15 (BioGRID) [PMID 33961781]; KLHL2 (IntAct/BioGRID) [PMID 28514442]; KRAS (BioGRID) [PMID 27684187]; LMNA (BioGRID) [PMID 25948554]; LMNB1 (BioGRID) [PMID 35271311]; LRRK2 (IntAct) [PMID 31046837]; LTV1 (BioGRID) [PMID 33961781]; LUC7L (IntAct/BioGRID) [PMID 17353931, 26186194, 28514442, 33961781]; LUC7L2 (IntAct/BioGRID) [PMID 17353931, 26186194, 26344197, 28514442, 33961781]; LUC7L3 (IntAct/BioGRID) [PMID 14729963, 17353931]; LUZP4 (BioGRID) [PMID 25662211]; MAGI2 (HPRD) [PMID 12421765]; MAGI3 (HPRD) [PMID 12421765]; MAGOH (IntAct/BioGRID) [PMID 17353931, 23084401, 33961781]; MAP1LC3A (IntAct) [PMID 20562859]; MAP4K2 (BioGRID) [PMID 32640226]; MAPRE1 (BioGRID) [PMID 35271311]; MAX (BIND) [PMID 12808131].
RNPS1 interacts with MED19 (IntAct) [PMID 15175163]; MED4 (IntAct/BioGRID) [PMID 25281560]; MEN1 (BioGRID) [PMID 35850772]; MIER1 (BioGRID) [PMID 24981860]; MKI67 (IntAct/BioGRID) [PMID 26949251]; MKLN1 (IntAct/BioGRID) [PMID 17353931]; MRPL4 (BioGRID) [PMID 24981860]; MRPL44 (BioGRID) [PMID 24981860]; MRPL50 (BioGRID) [PMID 24981860]; MTREX (BioGRID) [PMID 17353931]; MYBBP1A (BioGRID) [PMID 22939629]; MYC (BIND/BioGRID) [PMID 12808131, 29467282, 30415952, 35013218]; MYCN (BioGRID) [PMID 35013218]; MYO18A (IntAct) [PMID 17353931]; NAA40 (BioGRID) [PMID 33916271]; NAF1 (BioGRID) [PMID 35831314]; NCBP1 (IntAct/HPRD) [PMID 12093754, 32960270]; NCBP3 (IntAct/BioGRID) [PMID 32960270, 33961781]; NFKBIL1 (IntAct/BioGRID) [PMID 17353931, 33961781]; NKAP (IntAct/BioGRID) [PMID 17353931, 28514442, 33961781]; NKAPD1 (IntAct/BioGRID) [PMID 28514442, 32296183, 33961781]; NKTR (BIND/BioGRID/HPRD) [PMID 14729963, 33961781]; NLE1 (BioGRID) [PMID 37689310]; NOS1AP (IntAct/BioGRID) [PMID 26496610, 33961781]; NR2C2 (BioGRID) [PMID 30463901].
RNPS1 interacts with NRDE2 (IntAct/BioGRID) [PMID 17353931]; NUDT21 (IntAct/BioGRID) [PMID 17353931, 26496610]; NUP43 (BioGRID) [PMID 37689310]; NUPR1 (BioGRID) [PMID 32780723]; NXF1 (IntAct/BioGRID/HPRD) [PMID 11546874, 12093754]; OBSL1 (BioGRID) [PMID 24711643]; OCRL (BioGRID) [PMID 33961781]; ODF2 (IntAct) [PMID 35709258]; OGT (BioGRID) [PMID 32994395]; OSBPL3 (BioGRID) [PMID 33961781]; OSBPL6 (BioGRID) [PMID 33961781]; P3H1 (IntAct/BioGRID) [PMID 26496610]; P3H2 (IntAct/BioGRID) [PMID 26496610]; PAIP1 (BioGRID) [PMID 33961781]; PARK7 (IntAct/BioGRID) [PMID 29128334]; PCBP3 (IntAct) [PMID 17353931]; PDGFRA (IntAct/BioGRID) [PMID 26496610]; PES1 (IntAct/BioGRID) [PMID 28514442, 33961781]; PFDN1 (IntAct) [PMID 17353931]; PGAM5 (IntAct) [PMID 17353931]; PHF14 (BioGRID) [PMID 24981860]; PICK1 (IntAct/BioGRID) [PMID 32296183]; PIN1 (BioGRID) [PMID 16055720]; PIP4K2A (IntAct/BioGRID) [PMID 28514442, 33961781]; PIP4K2B (IntAct/BioGRID) [PMID 17353931, 33961781].
RNPS1 interacts with PIP4K2C (BioGRID) [PMID 33961781]; PLCD3 (BioGRID) [PMID 33961781]; PLCL2 (HPRD) [PMID 12421765]; PLEKHA4 (BioGRID) [PMID 31091453]; PNISR (BioGRID) [PMID 35831314]; PNN (IntAct/DIP/BioGRID/HPRD) [PMID 14517304, 14729963, 17353931, 22388736, 26344197, 28514442 and 1 more]; POLDIP3 (IntAct) [PMID 23084401]; PPIE (BioGRID) [PMID 27684187]; PPIG (IntAct/BioGRID) [PMID 17353931, 33961781]; PPP1CC (BioGRID) [PMID 30344098]; PRC1 (BioGRID) [PMID 31586073]; PRDM10 (BioGRID) [PMID 33961781]; PRKN (BioGRID) [PMID 35256949]; PRMT1 (IntAct/BioGRID) [PMID 26496610]; PRP4K (IntAct/BioGRID) [PMID 17353931, 33961781, 35271311]; PRPF19 (BioGRID) [PMID 22939629]; PRPF3 (IntAct/BioGRID) [PMID 17353931]; PRPF31 (IntAct/BioGRID) [PMID 26496610]; PRPF38A (IntAct/BioGRID) [PMID 22365833]; PRPF4 (IntAct) [PMID 17353931]; PRPF40A (IntAct/BioGRID) [PMID 17353931, 26186194, 26344197, 28514442, 33961781]; PRPF6 (IntAct/BioGRID) [PMID 17353931, 26496610]; PRPF8 (BioGRID) [PMID 17353931, 26344197]; PSME3 (IntAct/BioGRID) [PMID 17353931]; PSTPIP1 (IntAct/BioGRID) [PMID 32296183].
RNPS1 interacts with PTGER3 (IntAct/BioGRID) [PMID 26186194, 28514442]; PUF60 (IntAct/BioGRID) [PMID 17353931, 33961781]; PYM1 (BioGRID) [PMID 22939629]; RAB11FIP5 (BioGRID) [PMID 33961781]; RAF1 (BioGRID) [PMID 36244648]; RALBP1 (BioGRID) [PMID 33961781]; RALY (BioGRID) [PMID 22939629]; RANBP10 (IntAct) [PMID 17353931]; RANBP9 (IntAct/BioGRID) [PMID 17353931]; RARS1 (IntAct/BioGRID) [PMID 17353931]; RBBP6 (BioGRID) [PMID 33961781]; RBM14 (BioGRID) [PMID 22939629]; RBM25 (BioGRID) [PMID 17353931, 33961781]; RBM33 (BioGRID) [PMID 35271311]; RBM39 (BioGRID) [PMID 26344197, 28302793, 35271311]; RBM42 (IntAct) [PMID 17353931]; RBM8A (IntAct/BioGRID/HPRD) [PMID 11707413, 12093754, 22939629, 23084401, 35271311, 35831314]; RBMX (BioGRID) [PMID 24981860]; RBMY1F (IntAct/BioGRID) [PMID 32296183]; RBMY1J (IntAct/BioGRID) [PMID 32296183]; RBX1 (BioGRID) [PMID 30349055]; RECQL4 (BioGRID) [PMID 29229926]; REPS1 (BioGRID) [PMID 33961781]; RIN3 (BioGRID) [PMID 32552912]; RIOX2 (IntAct/BioGRID) [PMID 26496610].
RNPS1 interacts with RNF113A (BioGRID) [PMID 35819319]; RNF151 (BioGRID) [PMID 33961781]; RNF2 (BioGRID) [PMID 24457600]; RNF4 (BioGRID) [PMID 29180619]; RNF40 (BioGRID) [PMID 35271311]; RPL10A (BioGRID) [PMID 26344197]; RPL23 (BioGRID) [PMID 26344197]; RPL27 (BioGRID) [PMID 35831314]; RPL3 (BioGRID) [PMID 26344197]; RPL35 (BioGRID) [PMID 26344197]; RPL35A (BioGRID) [PMID 26344197]; RPL36 (BioGRID) [PMID 26344197]; RPL4 (BioGRID) [PMID 26344197]; RPL6 (BioGRID) [PMID 26344197]; RPL7 (BioGRID) [PMID 26344197]; RPS13 (BioGRID) [PMID 22939629]; RPS15 (BioGRID) [PMID 26344197]; RPS5 (BioGRID) [PMID 35831314]; RPS9 (BioGRID) [PMID 26344197]; RSBN1 (BioGRID) [PMID 33961781]; RSBN1L (IntAct/BioGRID) [PMID 28514442, 33961781]; S100A9 (BioGRID) [PMID 22939629]; SAP18 (IntAct/DIP/BioGRID) [PMID 12665594, 16537548, 22388736, 23084401, 26344197, 33961781 and 1 more]; SARNP (IntAct/BioGRID) [PMID 28514442, 33961781]; SART1 (IntAct) [PMID 17353931].
RNPS1 interacts with SART3 (IntAct/BioGRID/HPRD) [PMID 11477570, 27990632]; SCAF4 (BioGRID) [PMID 33961781]; SCML1 (BioGRID) [PMID 33961781]; SCRIB (BioGRID) [PMID 33961781]; SDCBP2 (IntAct/BioGRID) [PMID 25416956, 31515488, 32296183]; SETD2 (BioGRID) [PMID 33961781]; SF3A1 (BioGRID) [PMID 35271311]; SF3A2 (IntAct/BioGRID) [PMID 17332742]; SF3A3 (IntAct/BioGRID) [PMID 26496610]; SF3B1 (IntAct/BioGRID) [PMID 17353931]; SF3B2 (IntAct) [PMID 17353931]; SF3B3 (IntAct/BioGRID) [PMID 17353931]; SFSWAP (IntAct/BioGRID) [PMID 17353931, 33961781]; SMARCD1 (BioGRID) [PMID 33961781]; SMN1 (IntAct) [PMID 17353931]; SMN2 (IntAct) [PMID 17353931]; SMOC1 (BioGRID) [PMID 33961781]; SMU1 (BioGRID) [PMID 22939629]; SNIP1 (IntAct/BioGRID) [PMID 17353931, 26186194, 28514442, 30404004, 33961781]; SNRNP200 (IntAct/BioGRID) [PMID 17353931]; SNRNP70 (IntAct/BioGRID) [PMID 17353931, 26344197, 26496610, 28514442, 29802200, 33961781]; SNRPA (IntAct/BioGRID) [PMID 17353931, 26496610, 35271311]; SNRPA1 (BioGRID) [PMID 33961781]; SNRPB (BioGRID) [PMID 35271311]; SNRPB2 (IntAct) [PMID 17353931].
RNPS1 interacts with SNRPC (BioGRID) [PMID 33961781, 35271311]; SNRPG (IntAct) [PMID 17353931]; SNU13 (BioGRID) [PMID 22939629]; SNX9 (IntAct) [PMID 17353931]; SON (BioGRID) [PMID 33961781]; SPARC (BioGRID) [PMID 33961781]; SREK1 (IntAct/BioGRID) [PMID 17353931, 26186194, 33961781]; SRP54 (HPRD) [PMID 14729963]; SRPK1 (IntAct/BioGRID) [PMID 17353931, 23602568, 28514442, 32707033, 33961781]; SRPK2 (IntAct/BioGRID) [PMID 17353931, 22365833, 25416956, 32296183, 32707033, 33961781]; SRRM1 (IntAct/BioGRID/HPRD) [PMID 12093754, 17353931, 33961781, 35831314]; SRRM2 (IntAct/BioGRID) [PMID 17353931, 24981860, 26344197]; SRRM4 (IntAct/BioGRID) [PMID 32296183]; SRRT (IntAct/BioGRID) [PMID 17353931]; SRSF1 (IntAct/BioGRID) [PMID 17353931, 22365833, 23084401, 26344197]; SRSF10 (IntAct/BioGRID) [PMID 32296183, 33961781]; SRSF11 (BIND/IntAct/BioGRID/HPRD) [PMID 14729963, 17353931, 33961781]; SRSF2 (IntAct/BioGRID) [PMID 17353931]; SRSF3 (IntAct/BioGRID) [PMID 32296183]; SRSF4 (IntAct/BioGRID) [PMID 17353931, 22365833, 33961781]; SRSF6 (IntAct/BioGRID/HPRD) [PMID 16189514, 26344197, 31515488, 33961781]; SRSF7 (IntAct/BioGRID) [PMID 17353931, 32296183, 33961781]; SRSF9 (IntAct/BioGRID) [PMID 32296183]; SSRP1 (BioGRID) [PMID 35271311]; STON2 (BioGRID) [PMID 33961781].
RNPS1 interacts with STRAP (IntAct/BioGRID) [PMID 17353931]; STX11 (IntAct/BioGRID) [PMID 32296183]; STX7 (IntAct/BioGRID) [PMID 26496610]; SUPT5H (BioGRID) [PMID 35271311]; SUPT6H (BioGRID) [PMID 33961781]; SUZ12 (BioGRID) [PMID 24457600]; SYF2 (BioGRID) [PMID 33961781]; TADA2A (BioGRID) [PMID 20508642]; TAF1 (BIND) [PMID 12808131]; TAF1A (BioGRID) [PMID 33961781]; TAF1B (BioGRID) [PMID 33961781]; TAF1C (BioGRID) [PMID 33961781]; TAF1D (BioGRID) [PMID 33961781]; TAF2 (BIND/BioGRID) [PMID 14729963, 33961781]; TAF4 (BioGRID) [PMID 33961781]; TAF5 (BioGRID) [PMID 33961781]; TAF6 (BioGRID) [PMID 33961781]; TAF9B (BioGRID) [PMID 33961781]; TBC1D26 (BioGRID) [PMID 32296183]; TBK1 (BioGRID) [PMID 37506885]; TDRD3 (IntAct/BioGRID) [PMID 26496610]; THRAP3 (IntAct/BioGRID) [PMID 17353931, 20123736, 26344197]; TIMM13 (IntAct/BioGRID) [PMID 26496610]; TIPARP (BioGRID) [PMID 35439318]; TMEM115 (BioGRID) [PMID 35831314].
RNPS1 interacts with TNIP2 (BioGRID) [PMID 27609421]; TOP1 (BioGRID) [PMID 35271311]; TOPORS (BioGRID) [PMID 33961781]; TRA2A (IntAct/BioGRID) [PMID 32296183, 33961781]; TRA2B (BIND/IntAct/BioGRID/HPRD) [PMID 14729963, 17353931, 26344197]; TRIM24 (BioGRID) [PMID 31753913]; TRIM41 (IntAct/BioGRID) [PMID 25416956]; TRIM67 (BioGRID) [PMID 36215168]; TSR3 (BioGRID) [PMID 33961781]; TUT1 (BioGRID) [PMID 33961781]; U2AF1 (IntAct/BioGRID) [PMID 17353931, 22365833, 25416956]; U2AF2 (IntAct/BioGRID) [PMID 17353931, 26344197, 26641092, 28514442, 33961781]; UBE2O (BioGRID) [PMID 36273042]; UBQLN4 (IntAct/BioGRID/HPRD) [PMID 16713569]; UBR5 (BioGRID) [PMID 31365120]; UFL1 (BioGRID) [PMID 32807901]; UPF1 (IntAct/BioGRID) [PMID 11546874, 35831314]; UPF2 (IntAct/BioGRID/HPRD) [PMID 11546874, 12093754, 15231747, 16209946, 33961781, 35831314]; UPF3A (IntAct/BioGRID) [PMID 11546874, 16601204, 28514442, 35831314]; UPF3B (IntAct/BioGRID/HPRD) [PMID 11546874, 12093754, 16209946, 16601204, 22939629, 23084401 and 1 more]; USP37 (BioGRID) [PMID 26299517]; USP4 (BioGRID) [PMID 27990632]; USP42 (BioGRID) [PMID 33961781]; USP7 (IntAct/BioGRID) [PMID 17353931]; VANGL1 (BioGRID) [PMID 33961781].
RNPS1 interacts with VDAC1 (IntAct/BioGRID) [PMID 29128334]; WDR26 (IntAct) [PMID 17353931]; WDR33 (IntAct/BioGRID) [PMID 17353931, 33961781]; WDR35 (IntAct/BioGRID) [PMID 26496610]; WDR44 (BioGRID) [PMID 33961781]; WSB2 (IntAct/BioGRID) [PMID 28514442]; XAB2 (BioGRID) [PMID 33961781]; XIAP (IntAct/BioGRID) [PMID 26496610]; XPC (BioGRID) [PMID 33961781]; XPO1 (BioGRID) [PMID 26673895]; YTHDC1 (IntAct/BioGRID) [PMID 32296183]; YWHAB (IntAct/BioGRID/HPRD) [PMID 15324660, 17353931]; YWHAG (IntAct/BioGRID/HPRD) [PMID 15324660, 17353931]; YWHAZ (IntAct) [PMID 17353931]; ZBTB14 (IntAct/BioGRID) [PMID 25416956]; ZBTB2 (BioGRID) [PMID 33301849]; ZC3H11A (BioGRID) [PMID 33961781]; ZC3H14 (BioGRID) [PMID 33961781]; ZC3H18 (IntAct/BioGRID) [PMID 17353931, 26344197, 29298432]; ZCCHC17 (IntAct/BioGRID) [PMID 28514442]; ZFP91 (IntAct/BioGRID) [PMID 17353931, 33961781]; ZFR (BIND) [PMID 14729963]; ZGPAT (BioGRID) [PMID 33961781]; ZNF165 (IntAct/BioGRID) [PMID 32296183]; ZNF207 (IntAct/BioGRID) [PMID 26496610].
RNPS1 interacts with ZNF286A (IntAct/BioGRID) [PMID 32296183]; ZNF345 (IntAct/BioGRID) [PMID 32296183]; ZNF394 (IntAct/BioGRID) [PMID 32296183]; ZNF41 (IntAct/BioGRID) [PMID 32296183]; ZNF473 (IntAct/BioGRID) [PMID 25416956, 31515488]; ZNF490 (IntAct/BioGRID) [PMID 20211142]; ZNF660 (IntAct/BioGRID) [PMID 32296183]; ZRANB1 (IntAct/BioGRID) [PMID 32296183, 35944360]; ZSCAN30 (IntAct/BioGRID) [PMID 32296183].
RNPS1 is in a complex with ACIN1 (IntAct/CORUM) [PMID 12226669, 12665594, 14681455, 22388736, 28539829, 29934576]; ALYREF (CORUM) [PMID 1473001, 11118221, 12093754, 12226669]; AQR (CORUM) [PMID 12226669]; BCAS2 (CORUM) [PMID 12226669]; BUD13 (CORUM) [PMID 12226669]; BUD31 (CORUM) [PMID 12226669]; CACTIN (CORUM) [PMID 12226669]; CD2BP2 (CORUM) [PMID 12226669]; CDC40 (CORUM) [PMID 12226669]; CDC5L (CORUM) [PMID 12226669]; CDK12 (CORUM) [PMID 12226669]; CFAP20 (CORUM) [PMID 12226669]; CIRBP (CORUM) [PMID 12226669]; CPSF6 (CORUM) [PMID 12226669]; CRNKL1 (CORUM) [PMID 12226669]; CTNNBL1 (CORUM) [PMID 12226669]; CWC15 (CORUM) [PMID 12226669]; CWC22 (CORUM) [PMID 12226669]; DDX17 (CORUM) [PMID 12226669]; DDX23 (CORUM) [PMID 12226669]; DDX39B (CORUM) [PMID 1473001, 12226669]; DDX3X (CORUM) [PMID 12226669]; DDX41 (CORUM) [PMID 12226669]; DDX46 (CORUM) [PMID 12226669]; DDX5 (CORUM) [PMID 12226669].
RNPS1 is in a complex with DEK (CORUM) [PMID 11118221]; DHX15 (CORUM) [PMID 12226669]; DHX16 (CORUM) [PMID 12226669]; DHX38 (CORUM) [PMID 12226669]; DHX8 (CORUM) [PMID 12226669]; DHX9 (CORUM) [PMID 12226669]; DNAJC8 (CORUM) [PMID 12226669]; EFTUD2 (CORUM) [PMID 12226669]; EIF4A3 (CORUM) [PMID 1473001, 12226669]; ESS2 (CORUM) [PMID 12226669]; HTATSF1 (CORUM) [PMID 12226669]; IGF2BP3 (CORUM) [PMID 12226669]; IK (CORUM) [PMID 12226669]; ISY1 (CORUM) [PMID 12226669]; LSM2 (CORUM) [PMID 12226669]; LSM3 (CORUM) [PMID 12226669]; LSM4 (CORUM) [PMID 12226669]; LSM6 (CORUM) [PMID 12226669]; LSM7 (CORUM) [PMID 12226669]; LUC7L3 (CORUM) [PMID 12226669]; MAGOH (CORUM) [PMID 1473001, 12226669]; MFAP1 (CORUM) [PMID 12226669]; MOV10 (CORUM) [PMID 12226669]; MTREX (CORUM) [PMID 12226669]; NCBP1 (CORUM) [PMID 12226669].
RNPS1 is in a complex with NCBP2 (CORUM) [PMID 12226669]; NUDT21 (CORUM) [PMID 12226669]; NXF1 (CORUM) [PMID 11546874, 12093754]; PABPC1 (CORUM) [PMID 12226669]; PAXBP1 (CORUM) [PMID 12226669]; PLRG1 (CORUM) [PMID 12226669]; PNN (IntAct) [PMID 14681455, 22388736, 29934576]; PPIE (CORUM) [PMID 12226669]; PPIH (CORUM) [PMID 12226669]; PPIL1 (CORUM) [PMID 12226669]; PPIL2 (CORUM) [PMID 12226669]; PPIL3 (CORUM) [PMID 12226669]; PPM1G (CORUM) [PMID 12226669]; PPWD1 (CORUM) [PMID 12226669]; PRP4K (CORUM) [PMID 12226669]; PRPF18 (CORUM) [PMID 12226669]; PRPF19 (CORUM) [PMID 12226669]; PRPF3 (CORUM) [PMID 12226669]; PRPF31 (CORUM) [PMID 12226669]; PRPF4 (CORUM) [PMID 12226669]; PRPF40A (CORUM) [PMID 12226669]; PRPF6 (CORUM) [PMID 12226669]; PRPF8 (CORUM) [PMID 12226669]; PUF60 (CORUM) [PMID 12226669]; RBM15 (CORUM) [PMID 12226669].
RNPS1 is in a complex with RBM17 (CORUM) [PMID 12226669]; RBM22 (CORUM) [PMID 12226669]; RBM25 (CORUM) [PMID 12226669]; RBM39 (CORUM) [PMID 12226669]; RBM8A (CORUM) [PMID 1473001, 11118221, 11546874, 12093754, 12226669]; SAP18 (IntAct/CORUM) [PMID 12665594, 14681455, 22388736, 28539829, 29934576]; SART1 (CORUM) [PMID 12226669]; SF1 (CORUM) [PMID 12226669]; SF3A1 (CORUM) [PMID 12226669]; SF3A2 (CORUM) [PMID 12226669]; SF3A3 (CORUM) [PMID 12226669]; SF3B1 (CORUM) [PMID 12226669]; SF3B2 (CORUM) [PMID 12226669]; SF3B3 (CORUM) [PMID 12226669]; SF3B4 (CORUM) [PMID 12226669]; SF3B6 (CORUM) [PMID 12226669]; SLU7 (CORUM) [PMID 12226669]; SMNDC1 (CORUM) [PMID 12226669]; SMU1 (CORUM) [PMID 12226669]; SNRNP200 (CORUM) [PMID 12226669]; SNRNP27 (CORUM) [PMID 12226669]; SNRNP40 (CORUM) [PMID 12226669]; SNRNP70 (CORUM) [PMID 12226669]; SNRPA (CORUM) [PMID 12226669]; SNRPA1 (CORUM) [PMID 12226669].
RNPS1 is in a complex with SNRPB (CORUM) [PMID 12226669]; SNRPB2 (CORUM) [PMID 12226669]; SNRPC (CORUM) [PMID 12226669]; SNRPD1 (CORUM) [PMID 12226669]; SNRPD2 (CORUM) [PMID 12226669]; SNRPD3 (CORUM) [PMID 12226669]; SNRPE (CORUM) [PMID 12226669]; SNRPF (CORUM) [PMID 12226669]; SNRPG (CORUM) [PMID 12226669]; SNU13 (CORUM) [PMID 12226669]; SNW1 (CORUM) [PMID 12226669]; SPEN (CORUM) [PMID 12226669]; SRRM1 (CORUM) [PMID 1473001, 11118221, 12093754, 12226669]; SRRM2 (CORUM) [PMID 12226669]; SRRT (CORUM) [PMID 12226669]; SRSF1 (CORUM) [PMID 12226669]; SRSF11 (CORUM) [PMID 12226669]; SRSF2 (CORUM) [PMID 12226669]; SRSF3 (CORUM) [PMID 12226669]; SRSF4 (CORUM) [PMID 12226669]; SRSF5 (CORUM) [PMID 12226669]; SRSF6 (CORUM) [PMID 12226669]; SRSF7 (CORUM) [PMID 12226669]; SRSF9 (CORUM) [PMID 12226669]; SYF2 (CORUM) [PMID 12226669].
RNPS1 is in a complex with TCERG1 (CORUM) [PMID 12226669]; TFIP11 (CORUM) [PMID 12226669]; THOC1 (CORUM) [PMID 12226669]; THOC2 (CORUM) [PMID 12226669]; THOC3 (CORUM) [PMID 12226669]; THOC5 (CORUM) [PMID 12226669]; THOC6 (CORUM) [PMID 12226669]; THOC7 (CORUM) [PMID 12226669]; TRA2B (CORUM) [PMID 12226669]; TRIR (CORUM) [PMID 12226669]; TXNL4A (CORUM) [PMID 12226669]; U2AF1 (CORUM) [PMID 12226669]; U2AF2 (CORUM) [PMID 12226669]; U2SURP (CORUM) [PMID 12226669]; UPF1 (CORUM) [PMID 11546874]; UPF2 (CORUM) [PMID 11546874, 12093754]; UPF3A (CORUM) [PMID 11546874]; UPF3B (CORUM) [PMID 1473001, 11546874, 12093754]; USP39 (CORUM) [PMID 12226669]; VIRMA (CORUM) [PMID 12226669]; WBP11 (CORUM) [PMID 12226669]; WTAP (CORUM) [PMID 12226669]; XAB2 (CORUM) [PMID 12226669]; ZNF207 (CORUM) [PMID 12226669].